Organism: Mus musculus
Source: Gene Ontology annotations
Aspect: molecular function
Evidence codes: IBA biological aspect of ancestor; IEA electronic annotation; IPI physical interaction; ISO sequence orthology; ISS sequence or structural similarity

Genes annotated directly (6):
- Caly (calcyon neuron-specific vesicular protein): enables, IEA; ISS; ISO
- Cltc: enables, IEA; IBA; ISO
- Hip1 (huntingtin interacting protein 1): enables, IEA; ISO
- Hip1r (huntingtin interacting protein 1 related): enables, IPI with UniProtKB:P04973 (part of positive regulation of clathrin coat assembly) PMID:15533940; IPI with UniProtKB:P04975 (part of positive regulation of clathrin coat assembly) PMID:15533940; IPI with UniProtKB:P04975 PMID:18790740
- Nsg1 (neuron specific gene family member 1): enables, IEA
- Nsg2 (neuron specific gene family member 2): enables, IEA

GO term: clathrin light chain binding
Binding to a clathrin light chain.
Identifier: GO:0032051
Parent terms: is a clathrin binding
